Organism: Bos taurus
Source: Gene Ontology annotations
Aspect: biological process
Evidence codes: IEA electronic annotation

Genes annotated directly (3):
- TSKU (tsukushi, small leucine rich proteoglycan): involved in, IEA
- TP53INP1 (tumor protein p53 inducible nuclear protein 1): involved in, IEA
- RB1 (RB transcriptional corepressor 1): involved in, IEA

GO term: negative regulation of myofibroblast differentiation
Any process that stops, prevents or reduces the frequency, rate or extent of myofibroblast differentiation.
Identifier: GO:1904761
Synonyms: down regulation of myofibroblast cell differentiation; down regulation of myofibroblast differentiation; down-regulation of myofibroblast cell differentiation; down-regulation of myofibroblast differentiation; downregulation of myofibroblast cell differentiation; downregulation of myofibroblast differentiation
Parent terms: is a negative regulation of cell differentiation; is a regulation of myofibroblast differentiation
Regulates: negatively regulates myofibroblast differentiation
